Organism: Homo sapiens
Source: ChEA3 tissue library, innate immunity
Content: genes co-expressed with the factor in samples of this tissue

Co-expressed genes (300):
EXOG ELMOD3 RP11-687F6.4 CTD-3145H4.1 GPR18 ITPRID1 RPS11P5 AKR1B10P2 RP11-539G18.1 EDRF1 MCPH1 TRIM60P18 RP1-190J20.2 TNPO1P1 NPM1P34 SLC4A9 TMSB10P1 POU5F2 RPL12P29 RP3-370M22.8 RP11-111F5.2 POU5F1B ZNF736 DMC1 AKAP19
RP11-190C22.1 RP5-1063M23.3 FBXO40 TRGV1 BP-21201H5.1 AGBL1 RPS20P4 ZNF813 BTBD6P1 ZNF257 MTND4P9 INTS6L TSSK3 KRT18P63 OR1R1 ST8SIA6 IL12RB2 MTND5P26 FAM163A CDKL1 ERVFRD-3 ABHD1 MROH5 MTND2P32 SLC6A19
RP11-304C12.4 RP11-874G11.1 NF1P6 BMS1P21 MTND2P2 BRI3BPP1 OR1J1 NIF3L1 MIA2 MSX2P1 AC073410.1 KRTDAP COX6CP14 PFN1P3 AK3P3 AC002075.4 RP5-967N21.7 RPL23AP3 FTLP6 RP11-420K14.6 MTND4LP14 MTND1P32 RP11-111F5.6 RP11-801G16.2 MARK2P9
RPL23AP92 GZMH AC098614.1 IGHV3-57 RPL9P2 MTND4LP22 RPS4XP10 RP11-81H14.4 SNRPEP5 TVP23BP1 AMELX TRAJ4 ACTRT1 OR2AG2 ATP6V0E1P3 OR2H4P RP1-197J16.1 TRAJ3 SPDYE14 RP11-812E19.9 CYP4Z2P RP11-815I9.5 RP11-511B7.1 RP11-428G5.4 MTND3P10
RP11-20L24.1 RP11-73E17.3 CTD-2323K18.2 RP11-90O23.1 SFRP5 NF1P11 ZNF75D RP11-480G7.2 OMP TMPRSS11BNL ZNF534 RP4-566D2.1 HSFY1 KIAA1755 IGHV3OR16-8 RPL7P61 ABHD12B RP11-1212A22.7 TOE1 USP17L7 MTCO3P43 GRM7 AF186192.5 IGBP1P4 AC064850.4
IGHV3-53 SMARCAL1 AC074338.4 RP5-1000K24.2 PHACTR2P1 RP11-793H4.1 RP11-193H5.8 AC008850.3 RPS4XP9 RPEP4 SHISA8 CH17-212P11.4 JMJD7-PLA2G4B USP17L23 NUGGC RP11-67P15.1 RPL7AP2 SLC5A8 AC005776.1 CCDC197 OACYLP ACTG1P22 RPL17P26 CTD-2036J7.1 KLHL31
RP11-645C24.6 RPS7P4 HTR3B RP11-98D18.7 AC002519.6 MT1P3 RP11-60E8.3 H1-9P DEFB135 CTD-3233P19.8 DUX4L37 AC098831.4 RP11-147L13.7 EVX2 MTND4P26 HMGB1P9 RP11-342M3.2 SUSD5 IGHV3-71 ZNF807P PCDHGA7 ANTXRL P2RX5 RPEL1 ST7L
RP11-763B22.7 RP3-399J4.4 RP11-123C21.1 HMGN1P36 BMS1P16 SERPINA5 RP11-391L3.5 AC009487.6 SGCA IGFL3 HNRNPA1P42 SPAAR ZNF730 TRAJ33 UGT1A7 SPACA3 DCAF4L1 ECEL1P2 CD8B TLCD4 EIF3LP2 ACTG1P17 PSMC1P9 DUX4L50 ZFAND4
AC108938.5 IFNWP2 RPL21P39 AC010677.5 CHMP4C RPS14P4 ZNF876P TTC27 SLC35C1 RP11-744K17.8 ZNF184 BEND3 RP11-101E5.7 IGKV2-24 ZNF16 TRAJ42 TRAJ22 AP1G2 GLMN ACAD10 HCG4 TRAJ32 ULK4P2 CFAP299 C10orf143
IGHG1 RP11-16L9.1 PLGLB2 ZNF430 RP11-219A15.1 SCML4 MYH8 TMEM154 BUB1B-PAK6 AC009967.3 FBXL4 RP11-295B17.6 ASB18 NPAP1 RP11-681N23.1 TECRL RP11-927P21.5 DHX35 UGT2B7 IGHV3-7 MYO15A RP11-566K19.12 ZNF454 RAD9B RP11-351I24.3
LMNTD1 RPL7AP30 PSTK USP26 PAIP1P1 CHURC1 TCEANC IGHVII-23-1 EOMES SUV39H1 ATAD5 TACR1 BTBD18 NR2C1 NTN5 AP4B1 ANKRD18EP KANSL3 RPL23AP2 SLC26A8 ITK SELE DNAJC28 PNLIPP1 CPB1
TRAV5 LYPD6B PARGP1 TEKT3 C1orf146 SLC7A9 CD79B VPREB1 DHFR2 SSX5 NIP7 RP11-1305N21.3 MOG IGHV1-24 ADH6 SDR16C6P DYNAP RP11-432B6.3 TMEM210 PLGLB1 TOX4 CD3D MCTS2 HMCN2 RPL10P3

Transcription factor: ZSCAN25 (zinc finger and SCAN domain containing 25)
